iModulon: Unc-2 iModulon
Species: Acinetobacter baumannii AB5075
Database: iModulonDB, dataset precise139
Function: Uncharacterized iModulon 2
Category: Uncharacterized
Method: independent component analysis of an RNA expression compendium
Expression variance explained: 0.84%

Member genes:
- cbl (ABUW_1016): transcriptional regulator, LysR family [Transcription]
- putA (ABUW_2287): delta-1-pyrroline-5-carboxylate dehydrogenase [Energy production and conversion]
- metQ2 (ABUW_2339): D-methionine transport protein [Inorganic ion transport and metabolism]
- metN1 (ABUW_2340): D-and L-methionine transport protein [Inorganic ion transport and metabolism]
- ABUW_2767: monooxygenase [Inorganic ion transport and metabolism]
- ABUW_2768: short chain dehydrogenase [Lipid transport and metabolism]
